Organism: Homo sapiens
Source: Enrichr library Rare Diseases AutoRIF Gene Lists
Set type: genes associated with a disease
Resource: https://amp.pharm.mssm.edu/geneshot/

Genes (167):
SCARA3, CCNF, SPEG, MIF, MSN, CXCL1, PREP, POLL, ELANE, TRO, FOXP3, RAC1, HP, EGFR, CD80, DPT, CRP, SLA, ACR, APC, GPI, KARS1, SP2, IL6, IL10,
PTMS, THBD, AIDA, CD1A, BID, POMC, RHD, NF1, TNF, OAT, INS, GAL, MME, RHO, CXCL10, PIP, DENND2B, TAT, ADM, IDE, EBP, CASP1, FRY, URAHP, STH,
STAT3, INHA, POR, SRC, MNT, CALCA, TST, CD40LG, GLA, RAN, LARS1, ICOS, DYM, CAST, AGA, SPN, CHIA, MPO, PKD2, CAPS, CD46, ASL, GH2, IL17A, MPL,
TLE5, MEN1, HLA-DRB1, KY, CEACAM5, BCR, INVS, CD40, PALM, TNFRSF11B, MPG, FH, CD44, AEN, GH1, APOBEC3B, HBA1, MARS1, GAN, ACCS, NF2, SCD, CXCL2, STAR, SAG,
HLA-DQB1, C9, TES, RORC, NLRP3, MARCO, ATM, ANG, ARC, ABO, C2, ASPA, MGA, COIL, AAK1, MIP, IL1RN, MSC, GSC, REN, MAL, PSAP, POLK, CD28, ITCH,
PTS, TTPA, KIN, CXCL8, CD68, TLR2, BAD, SRI, ADO, SERPING1, LTA, PTX3, C4BPA, LIAS, SERPINA5, AUH, TG, MOK, CD4, SPR, UBC, HMGB1, CD59, C3, TLR9,
POLE, IL17C, TLR4, FES, NOD2, CFP, NODAL, TUB, C4B, STRAP, CXCL9, MAPDA, FAS, COPA, KIT, FAU, TBX21

Set: Necrotizing fasciitis
